# PMC3882878-1479-5876-11-298.nxml--Down-regulated Genes

Organism: Homo sapiens
Source: Enrichr library Rummagene signatures
Set type: gene sets mined from supplementary tables of open-access papers
Resource: https://rummagene.com/

Labelled down (33):
- SLC12A1 (solute carrier family 12 member 1)
- TNFSF14 (TNF superfamily member 14)
- H1-5 (H1.5 linker histone, cluster member)
- PDGFC (platelet derived growth factor C)
- EPX (eosinophil peroxidase)
- XIRP2 (xin actin binding repeat containing 2)
- ENC1 (ectodermal-neural cortex 1)
- ANKRD11 (ankyrin repeat domain 11)
- PFN4 (profilin family member 4)
- PLD4 (phospholipase D family member 4)
- LDLRAD4 (low density lipoprotein receptor class A domain containing 4)
- GALNT4 (polypeptide N-acetylgalactosaminyltransferase 4)
- CTTNBP2 (cortactin binding protein 2)
- SLC16A6 (solute carrier family 16 member 6)
- ATP2B4 (ATPase plasma membrane Ca2+ transporting 4)
- CYP4A22 (cytochrome P450 family 4 subfamily A member 22)
- BPIFA1 (BPI fold containing family A member 1)
- KLHL1 (kelch like family member 1)
- CYP4A11 (cytochrome P450 family 4 subfamily A member 11)
- ADTRP (androgen dependent TFPI regulating protein)
- PTGDR2 (prostaglandin D2 receptor 2)
- CST6 (cystatin E/M)
- KRT2 (keratin 2)
- PIGR (polymeric immunoglobulin receptor)
- RXFP1 (relaxin family peptide receptor 1)
- GRWD1 (glutamate rich WD repeat containing 1)
- POU2F2 (POU class 2 homeobox 2)
- POC1B-GALNT4 (POC1B-GALNT4 readthrough)
- LEPR (leptin receptor)
- WDR31 (WD repeat domain 31)
- SORBS1 (sorbin and SH3 domain containing 1)
- CBL (Cbl proto-oncogene)
- GPR180 (G protein-coupled receptor 180)

Study: PMC3882878
